Organism: Homo sapiens
Source: Enrichr library DGIdb Drug Targets 2024
Set type: protein targets of a drug or compound
Resource: https://dgidb.org/

Genes (45):
- ABCB1 (ATP binding cassette subfamily B member 1)
- ANPEP (alanyl aminopeptidase, membrane)
- AR (androgen receptor)
- ATAD5 (ATPase family AAA domain containing 5)
- BDNF (brain derived neurotrophic factor)
- CREBBP (CREB binding lysine acetyltransferase)
- CXCL8 (C-X-C motif chemokine ligand 8)
- CYP1A2 (cytochrome P450 family 1 subfamily A member 2)
- CYP2B6 (cytochrome P450 family 2 subfamily B member 6)
- CYP2C19 (cytochrome P450 family 2 subfamily C member 19)
- CYP2C9 (cytochrome P450 family 2 subfamily C member 9)
- CYP2D6 (cytochrome P450 family 2 subfamily D member 6 (gene/pseudogene))
- CYP3A4 (cytochrome P450 family 3 subfamily A member 4)
- GFAP (glial fibrillary acidic protein)
- GMNN (geminin DNA replication inhibitor)
- IL18 (interleukin 18)
- ITGB2 (integrin subunit beta 2)
- JUN (Jun proto-oncogene, AP-1 transcription factor subunit)
- MAP2 (microtubule associated protein 2)
- NFE2L2 (NFE2 like bZIP transcription factor 2)
- NRG1 (neuregulin 1)
- NTF3 (neurotrophin 3)
- PAX8 (paired box 8)
- PIK3CG (phosphatidylinositol-4,5-bisphosphate 3-kinase catalytic subunit gamma)
- RARA (retinoic acid receptor alpha)
- RORC (RAR related orphan receptor C)
- SCD (stearoyl-CoA desaturase)
- SLC2A4 (solute carrier family 2 member 4)
- SRI (sorcin)
- TUBA1A (tubulin alpha 1a)
- TUBA1B (tubulin alpha 1b)
- TUBA1C (tubulin alpha 1c)
- TUBA3C (tubulin alpha 3c)
- TUBA3D (tubulin alpha 3d)
- TUBA3E (tubulin alpha 3e)
- TUBA4A (tubulin alpha 4a)
- TUBB (tubulin beta class I)
- TUBB1 (tubulin beta 1 class VI)
- TUBB2A (tubulin beta 2A class IIa)
- TUBB2B (tubulin beta 2B class IIb)
- TUBB3 (tubulin beta 3 class III)
- TUBB4A (tubulin beta 4A class IVa)
- TUBB4B (tubulin beta 4B class IVb)
- TUBB6 (tubulin beta 6 class V)
- TUBB8 (tubulin beta 8 class VIII)

Set: COLCHICINE
